Organism: Homo sapiens
Source: Enrichr library DisGeNET
Set type: genes associated with a disease
Resource: https://www.disgenet.org

Genes (26):
ACTB, ACTG1, ANKRD11, BRAF, CLP1, DVL1, DVL3, FTSJ1, FZD2, HNRNPK, KDM6A, KMT2D, KRAS, MAP2K1, MAP2K2, NXN, OTUD6B, PCDH19, PCLO, PIGO, PIGV, PIGY, PIK3R2, RNU4ATAC, ROR2,
WNT5A

Gene set: Long palpebral fissure
